microRNA set: GO0005654 nucleoplasm
Species: Mus musculus
Database: miEAA, miRWalk GO mature

microRNAs (56):
- mmu-let-7b-5p
- mmu-let-7c-5p
- mmu-miR-101a-3p
- mmu-miR-101b-3p
- mmu-miR-124-3p
- mmu-miR-130a-3p
- mmu-miR-133a-3p
- mmu-miR-134-5p
- mmu-miR-135b-5p
- mmu-miR-136-5p
- mmu-miR-140-5p
- mmu-miR-149-5p
- mmu-miR-15a-5p
- mmu-miR-17-5p
- mmu-miR-181a-5p
- mmu-miR-190a-5p
- mmu-miR-195a-5p
- mmu-miR-199a-5p
- mmu-miR-19a-3p
- mmu-miR-19b-3p
- mmu-miR-1a-3p
- mmu-miR-203-3p
- mmu-miR-206-3p
- mmu-miR-210-3p
- mmu-miR-221-3p
- mmu-miR-223-3p
- mmu-miR-23a-3p
- mmu-miR-23b-3p
- mmu-miR-24-3p
- mmu-miR-25-3p
- mmu-miR-26a-5p
- mmu-mir-28a
- mmu-miR-28a-5p
- mmu-miR-296-5p
- mmu-miR-297a-5p
- mmu-miR-29b-3p
- mmu-miR-301b-3p
- mmu-miR-30e-5p
- mmu-miR-31-5p
- mmu-miR-324-3p
- mmu-miR-340-5p
- mmu-miR-34a-5p
- mmu-miR-34b-5p
- mmu-miR-362-5p
- mmu-miR-425-5p
- mmu-miR-449a-5p
- mmu-miR-451a
- mmu-miR-470-5p
- mmu-mir-505
- mmu-miR-505-3p
- mmu-miR-709
- mmu-miR-758-3p
- mmu-miR-7b-5p
- mmu-miR-9-5p
- mmu-miR-92a-3p
- mmu-miR-93-5p
